RP11-502I4.3
Homo sapiens, miEAA, NPInter mature

microRNAs (6):
hsa-miR-329-3p, hsa-miR-342-3p, hsa-miR-338-3p, hsa-miR-485-3p, hsa-miR-6884-5p, hsa-miR-9-5p
